Organism: Homo sapiens
Source: GenCC gene-disease validity submissions

Genes (3):
- ZNHIT3 (zinc finger HIT-type containing 3): limited (autosomal dominant, Ambry Genetics)
- TBX6 (T-box transcription factor 6): strong (autosomal recessive, PanelApp Australia) PMID:8954725 PMID:20503311
- BMP7 (bone morphogenetic protein 7): limited (autosomal dominant, PanelApp Australia) PMID:24429398 PMID:32266521

Disease: Mayer-Rokitansky-Kuster-Hauser syndrome
Identifier: MONDO:0017771
